ductus arteriosus closure (GO:0097070)
Rattus norvegicus, miEAA, GO Annotations indirect mature

microRNAs (2):
rno-miR-145-5p rno-miR-9a-5p
